Structure: Pdf neuron of abdominal neuromere
Species: Drosophila melanogaster
Database: Alliance of Genome Resources curated wild-type expression
Description: Pdf positive neuron whose soma is located in the cortex of the fused adult abdominal ganglia. There are 4-6 of these, all of which project posteriorly, fasciculating with the abdominal nerve trunk.
Identifier: FBbt:00004100
Synonyms: PDFAb; PDFab; pigment-dispersing hormone-immunoreactive neuron of abdominal neuromere
Parent terms: is a abdominal neuron; is a adult efferent neuron; is a adult VNC neuron; is a adult Pdf neuron; part of adult abdominal neuromere
Child terms with annotated genes: small adult Pdf neuron of abdominal segment (3); large adult Pdf neuron of abdominal neuromere (2)

Genes expressed here (2):
- Pdf (Pigment-dispersing factor): (adult stage, immunohistochemistry) PMID:20011537; (adult stage, immunohistochemistry) PMID:10619432; 3 more
- Ugt36A1 (UDP-glycosyltransferase family 36 member A1): (adult stage, in situ reporter) PMID:20011537

Further genes annotated to more specific terms (1):
dimm
